# Leukemia_Porpaczy09_7genes

Organism: Homo sapiens
Source: GeneSigDB
Tissue: Leukemia
Study organism: Human
Platform: affy_U133A
Source paper: PMID 19453646, Table41

Table 4 Validation by real-time PCR: genes associated with trisomy 12 and P-values

Genes (7):
P2RY14 MYF6 HIP1R SLC2A6 CD9 CD200 RASGRP3
